# LATS1 human kinase ARCHS4 coexpression

Organism: Homo sapiens
Source: Enrichr library ARCHS4 Kinases Coexp
Set type: genes whose expression correlates most with the named gene across public RNA-seq samples
Resource: http://amp.pharm.mssm.edu/archs4

Genes (299):
PTP4A1, ANKRD17, SETP11, CRLF3, RASA2, POLR2B, SETD2, BRAF, RICTOR, UBR4, N4BP2L2, ZDBF2, EFCAB14, SERPINH1P1, RBM39, C5orf22, SFT2D2, ANAPC1, PDS5A, C9orf72, RP11-598P20.3, WNK1, CCDC66, PCF11, ELK4,
RPRD1B, MTRNR2L12, BAZ2B, SULT1C4, AFF4, ATG2B, RP5-1147A1.1, RAPGEF6, HELB, MBNL1, HAPSTR1, AC002400.1, TC2N, CEP350, ZFR, PRDM2, NUP153, NIPBL, NUFIP2, ZNF318, EPC1, SMG1, UBN2, ZNF37A, RAB8B,
IL27RA, NUP214, ZNF682, TASOR2, TMEM256P2, FANCF, FUBP1, USP34, CNTRL, PALS1, ANKRD61, AHCTF1, RP11-474L11.5, CYLD, COG3, ALMS1, AFF1, STRN, ZNF702P, ZNF776, TTI1, TRPM7, CDC73, ATAD2B, ZNF140,
NCOR1, RLIM, CCNT1, RP11-298A10.1, KANSL1, RESF1, ZNF780A, EPM2AIP1, RP11-124L9.2, CTA-253N17.1, DENND1B, USP3, HERC1, ANKRD50, EXOC8, SMG1P1, CXCR5, DDX6, TNKS2, LINS1, SEC24B, ASH1L, DICER1, LRRC37B, ZNF236,
HNRNPA1P50, YLPM1, RBL2, FRYL, SMG1P2, EP300, RLF, SRCAP, UBP1, RFX7, CTC-287O8.1, EIF4A1P11, WDR48, GSK3B, RHBDD1, PIK3C2A, LRBA, ZNF43, KIF5B, ANKRD44, IRAK4, MED13L, NCOA2, CHD2, NFAT5,
USF3, ZNF416, MIA3, SMARCAD1, MACF1, MLLT10, RALGAPB, SCAF8, NR2C2, ZNF197, CSNK1G1, GLULP4, VPS13A, MYSM1, SPEN, DDX17, KMT2A, BIRC6, WSB1, RP11-384B12.3, RPRD2, REV3L, MGA, MDM4, PIKFYVE,
SP3, HELZ, SCAF11, C2orf66, RP11-529F4.1, GRK6P1, CTDSPL2, HIPK1, USP25, VPS13B, PRDM10, OGT, MYO9A, RBM33, KAT6A, RNF38, CXorf65, ATXN7, ANKHD1, ARL5B, NOTCH2NLA, PHF3, DNAJC10, PCNT, BLTP1,
EBAG9P1, ZNF160, BLOC1S6, MTRNR2L1, VIRMA, SLC25A36, MTRNR2L8, IFRD1, ATM, RP11-686G8.1, RANBP2, CLASP1, AC069213.4, XRN1, EPHA4, SLC71A1, PDZD8, PUS7L, VPS13C, ZNF407, LRRC37A4P, UTRN, AP000769.1, BCLAF1, ZNF518A,
RELCH, DMXL1, LYRM7, ATP11B, TANC2, ATG16L1, AAK1, ARID1B, SIDT1, TET3, VPS13D, KDM4C, TAOK1, TMEM167A, ERBIN, SNRNP200, RGPD8, KLHL24, WWP1, TOP2B, LRRC37A3, RP11-384B12.2, KLHL9, LTN1, ZNF24,
USP24, BTAF1, MARF1, LMBR1, DCAF17, ZNF460, DDX3X, ZBTB37, DENND4C, EIF4G3, WASH5P, SPDYE1, RNF169, PRR14L, DCAF16, SGSM1, OTUD4, CREB1, TBCCD1, DYRK1A, LNPEP, MED13, SYNE2, TIGD1, TENT2,
UBE2D3, UBR5, CARF, NFXL1, CEP85L, SPG11, SCAF4, ZKSCAN8, GOLGA4, CCSAP, DPP8, NCOA5, MTCYBP22, KDM6A, KMT2C, NSFP1, NCR3LG1, DDX5, TUT7, WWP1P1, ZNF207, ZBTB1, ARFGEF1, ASXL2, SYNRG,
ZFC3H1, NSD1, AL358852.1, ZNF254, AIM2, SYT9, HUWE1, NOL4L, KMT2E, ZNF451, AKAP13, RP11-262H14.5, ZNF442, DDHD1, RNF19A, CDK12, RGPD6, HNRNPU, RBM12, EPHA6, YTHDC2, SETX, KMT2D, MTRNR2L6
